# Hydrocortisone sodium succinate

Organism: Homo sapiens
Source: DSigDB
Evidence: approved drug, PubChem bioassay activity

Targets (6):
- AR (androgen receptor): Ratio Potency (uM) 0.145209 uM; Potency 0.3758 uM
- NFE2L2 (NFE2 like bZIP transcription factor 2): Potency 0.2909 uM; Potency 0.3264 uM
- TDP1 (tyrosyl-DNA phosphodiesterase 1): Potency 8.4144 uM
- CFTR (CF transmembrane conductance regulator)
- NR3C1 (nuclear receptor subfamily 3 group C member 1): Ratio Potency (uM) 0.477156 uM
- DRD3 (dopamine receptor D3)
